Gene list: ADA2
Species: Saccharomyces cerevisiae
Database: YeastEnrichr library PPI Hubs BioGRID 2018
Set type: interaction partners of the named gene

Genes (117):
ADA2, ADR1, AHC1, AHC2, APL6, ASF1, ATXN7, BIT61, BMH1, BMH2, BTN2, CCR4, CCT8, CDC31, CDC36, CDC39, CDC48, CHD1, CLC1, CRM1, CTI6, DHH1, DIT1, FAA4, GAL4,
GCN4, GCN5, HFI1, HHT1, HHT2, HOG1, HSP42, HSP60, HTA1, IFH1, IL1A, IRE1, ISU1, KAT2A, MAE1, MED1, MED7, MID1, MOT1, MPT5, MRP4, MRX12, MYO4, NGG1, NOT5,
PCF11, PRE5, PRP45, PRS1, RBG1, RCK1, RPC11, RPC17, RPC82, RPL12A, RPL2A, RPO21, RPO31, RPP2A, RPS21A, RPT2, RTG3, RVB2, SAC3, SAN1, SEM1, SGF11, SGF29, SGF73, SIR2,
SKI6, SLT2, SNF2, SPC25, SPP382, SPT10, SPT15, SPT20, SPT3, SPT7, SPT8, SRB6, SSA1, SSC1, STE12, SUB2, SUS1, SWI5, Tada3, TAF1, TAF10, TAF12, TAF5, TAF6, TAF9,
TDH2, TDH3, TEF4, TFB2, TFB3, THP1, TIM13, TRA1, TRX3, TUB2, UBP8, VAM6, VPS4, VPS71, YAP1, YHR022C, YPL077C
